Disease: primary ciliary dyskinesia 33
Species: Mus musculus
Database: Alliance of Genome Resources disease annotations
Description: A primary ciliary dyskinesia that is characterized by autosomal recessive inheritance with recurrent upper and lower respiratory infections and has material basis in homozygous mutation in the GAS8 gene on chromosome 16q24.
Identifier: DOID:0110619
Synonyms: CILD33; CILIARY DYSKINESIA, PRIMARY, 33, WITHOUT SITUS INVERSUS; GAS8-RELATED DISORDER
Parent terms: is a primary ciliary dyskinesia
Evidence codes: IEA electronic annotation; TAS traceable author statement

Associated genes (1):
- Drc4 (dynein regulatory complex subunit 4): implicated, TAS (Drc4<Gt(CH0760)Wtsi>) PMID:27472056; TAS PMID:27472056 | implicated via orthology, IEA based on DRC4 (Hsa)
